Organism: Homo sapiens
Source: ChEA3 tissue library, retina
Content: genes co-expressed with the factor in samples of this tissue

Co-expressed genes (300):
TMEM174, RP5-1068H6.1, OR10D4P, KIR2DS4, MTCO3P18, RP11-492C2.1, RP11-321E2.5, OR51A3P, GLYCAM1, RBMY1A1, SIGLEC31P, CST5, OR5BD1P, CCR2, VN1R68P, OR2T11, RP1-43O17.2, AC144838.2, RP11-324J13.3, MAPK6P2, RP11-173M1.3, MORC1, VN2R9P, RP11-1360M22.10, C22orf42,
OR7G3, RP11-332P22.2, WFDC6, RP13-526J3.1, REG1CP, LACRT, KCNA10, RP11-1217F2.21, OR2N1P, GAPDHP47, PRNT, OR56A4, SCGB1D4, RCBTB2P1, IL36RN, MTND5P31, CTD-2008O4.1, AC069513.1, KRT2, MTND2P11, LINC02914, OR4Q2, PRAMEF14, SPATA31E3P, RP11-638L3.2,
MTCYBP15, CTD-2355J17.2, C9, CTD-3020H12.3, CHIAP1, CRP, RP11-506B6.5, RPL12P45, RP11-728D14.6, TRAV12-2, PAGE2, HLA-DRB9, OR8B8, OR11M1P, KRTAP16-1, CTD-2343P13.1, DNTT, FBXO39, FRG2HP, DSPP, GATA4, RP11-632K20.6, KCNJ1, HSFY1P1, OR51L1,
OR1M1, MTCO2P6, OR4K12P, SULT6B1, OR10R2, ERICH4, OR7A3P, RP11-583F24.7, MTCO3P20, IL25, RP11-740C1.2, OR51A8P, AK6P2, RP11-93H10.1, SPINT3, OR11I1P, RP11-158D2.1, USP17L23, IGLV3-16, OR4X2, RBMY1F, AF238380.8, KRTAP20-3, CDY12P, CDY13P,
OR2AP1, BTF3L4P4, OR7A11P, OR4A17P, RP11-397D21.1, OR5M6P, MTND5P17, OR52K2, RFPL3, RP11-564H18.1, OR10C1, CDY19P, RP4-799G3.2, IGHV3-76, OR4A50P, KIR2DL2, PRAMEF10, CTD-2060F24.1, RP11-960H2.2, MTHFD2P4, KRTAP23-1, IGHV3-38, TOMM22P3, AC004866.3, AC006335.10,
OR1S1, IGHV3-79, AC005255.6, COX6B1P7, IGHVII-53-1, IGHVIII-67-4, PRAMEF29P, RP11-556I14.3, KRT77, RP11-415D17.1, OIT3, DPPA3P2, RP11-529I21.2, AC073465.2, PANX3, MUCL1, GAPDHP17, HCG19P, TAS2R62P, AC006548.26, TP53TG3, WASF5P, OR7E8P, ACE3P, CTA-369K23.1,
EEF1DP6, RP11-613G13.1, ABC7-481722F1.1, OR14I1, RP11-93B21.1, RP11-593F5.1, RP11-137P24.5, RP11-285M22.2, LLNLF-191E4.2, RP11-17E15.1, RP11-419M24.2, AQP8, ZYXP1, KRTAP13-2, FAM166AP7, RP11-6B19.3, OR2J2, RP1-269O5.3, TRAV34, SPATA31F1, OR11H5P, DEFB106A, CTD-3187F8.15, FADS2B, CDY22P,
RP5-1059H15.1, MRPS33P3, RP11-587P21.1, UQCRHP1, RP3-468B3.4, PABPC1P9, RP11-719L21.1, PRAMEF8, RP11-646E18.3, FRG2DP, RP11-796L2.1, RP11-928F19.3, RP3-357I16.1, ELOCP15, ELOCP35, ELOCP8, RP11-51L5.1, OR10D5P, TXNDC8, IGLV3-17, ELL2P4, RP11-428G5.4, RBPJP7, DCSTAMP, RPL23P10,
TRAV8-5, CYP4F2, OR2V1, KRT73, OR56A7P, GRXCR2, PRAMEF15, OR5AP1P, GIMAP3P, TCP11X3P, OR5W1P, MAGEB16, RP11-388G3.1, ATP5MC1P7, RETNLB, RP11-1K3.1, RPTN, OR5AP2, SCGB1D1, CAPNS1P1, UBE2Q2P8, RP11-589F4.2, RP11-96K14.1, CYP2A7, TRIM77BP,
RP11-149P14.1, OR2H1, POU5F1P2, MAGEA1, SSR1P1, SERPINA11, GS1-590J6.2, AGGF1P9, RP11-294C11.11, KRT75, TAF9P1, TAF9P2, MRPL57P6, RP11-217F16.1, TRAV8-1, PRM1, OR7A15P, PRB3, CDY17P, IGHV1-17, IGHV3-52, IGHVIII-11-1, IGKV2-36, IGLV3-31, RP11-473E1.1,
RP11-493E3.2, RP11-69H14.9, RP5-905H7.6, MTNR1B, AC008746.9, RP11-12D5.3, OR2H5P, IGHV3-36, CST11, OR5M5P, AC005539.2, SIGLEC20P, TOMM22P6, IGKV2-19, OTX2P1, RP11-434D2.8, YRDCP3, NIPA2P2, AC013403.13, RP11-182E14.1, OR5AK2, OR4K16P, OR4C46, RP11-272P10.3, IGHV3OR16-16,
OR5B21, PSMC1P6, OR5D15P, SAXO1, PRR13P4, RP11-255B23.1, RPP40P2, RP11-632K21.3, CUBNP3, IGHV3-29, DMRTC2, OR7E97P, EDDM3B, CTD-2267G17.2, SLC17A2, PRAMEF31P, RPL29P2, TMIGD3, OR11L1, BCLAF1P1, REG3A, FAM166AP1, C18orf63, RP11-536C10.20, RP11-296L22.7

Transcription factor: FAM170A (family with sequence similarity 170 member A)
